# common variable immunodeficiency

Organism: Homo sapiens
Source: Harmonizome dataset GAD Gene-Disease Associations
Set type: disease
Association: gene-disease associations curated from genetic association studies
Measurement: genetic association by data aggregation from genome-wide association and other genetic association studies

A hypogammaglobulinemia that is results in insufficient production of antibodies needed to respond to exposure of pathogens and is characterized by low Ig levels with phenotypically normal B cells that can proliferate but do not develop into Ig-producing cells. Patients with common variable immunodeficiency have marked reduction in serum levels of both immunoglobulin G (IgG) and immunoglobulin A (IgA); about half of these patients also have reduced immunoglobulin M (IgM). (Human Disease Ontology, DOID_12177)

Genes (16):
HLA-DRB1, TNFRSF13B, IL1R1, IL6, HLA-B, TGFB1, TNFRSF13C, IL1B, IL10, IFNG, IL1RN, TLR9, IL2, IL1A, IL12A, IL4
